Organism: Homo sapiens
Source: Enrichr library Cancer Cell Line Encyclopedia
Set type: genes highly expressed in a cancer cell line relative to other lines
Resource: https://portals.broadinstitute.org/ccle/home

Genes (162):
ABCB5 ABCG5 ACP3 ACP5 ADCY1 AKAP6 ANKRD35 APOBEC3F APOD ARHGAP5-AS1 ARHGEF11 ASPA ATOSB BCAS3 BIN3 BIN3-IT1 BIRC7 C10orf90 CADPS CAPN3 CAPN5 CCDC134 CDH19 CITED1 CPA2
CPN1 CSMD1 CSPG4 CTAG2 CYP27A1 DAAM2 DCSTAMP DCT DNASE2B EDNRB EGR3 EMCN ERVFRD-1 FAM131B FARP2 FBXO7 FLJ41484 FMN2 FOLH1 FRMD4A GAS7 GDNF GPR161 GRIK2 HTN1
HTN3 HTR2B IL1RAPL1 INPP5F ITGA10 ITGB3 KDR KLHL20 LAMA4 LGI3 LIMK1 LINC00326 LINC00520 LOC100506190 LOC285000 LOC387647 LOC645591 LONRF2 LOXL4 LRRK2 LURAP1 LYST MAD2L1BP MAG MAGEA10
MAGEB6 MAGEL2 MAP3K11 MEGF10 MFSD12 MLANA MLIP MMP14 MMP16 MMP17 MOSMO MPG MUC7 NRP2 NRXN3 OAF OCA2 OTUD7B OXSM P2RX6 PAX3 PCDHB3 PFKFB4 PLA1A PLEKHA4
PLEKHB1 PLN PLP1 PLXNB3 PMEL POPDC2 PPY PTPA RARB RENBP RGS5 RNASE1 ROPN1 RXRG S100A1 S100B SCRG1 SDC3 SELENON SEMA3B SHISA4 SHROOM4 SLC16A6 SLC23A2 SLC35B2
SLC45A2 SLC5A3 SLITRK2 SMO SND1 SOX10 SOX5 SOX8 SPESP1 SSH1 SYN3 TAC1 TAFA2 TBC1D10A TBC1D7 TBX3 THBS2 TMEM229B TNFRSF14 TNS2 TRBV24-1 TRIM51 TRIM63 TRIML2 TSC22D4
TSPAN14 TYR UCN2 VAT1 VGF WDR91 WFDC1 XYLB ZNF189 ZNF280A ZNF697 ZNF79

Gene set: COLO829 SKIN
